Set: GOBP_LACTATE_METABOLIC_PROCESS
Species: Homo sapiens
Database: MSigDB 2026.2.Hs, GO biological process
Description: lactate metabolic process
Exact source: GO:0006089

Members (12):
LDHAL6B LDHC D2HGDH PARK7 LDHB MRS2 MIR210 LDHAL6A PER2 ACTN3 LDHA LDHD
